Organism: Escherichia coli K-12
Source: Gene Ontology annotations
Aspect: molecular function
Evidence codes: EXP inferred from experiment; IBA biological aspect of ancestor; IDA direct assay; IEA electronic annotation

Genes annotated directly (1):
- putP: enables, EXP PMID:1567896; IDA PMID:3512540; IDA PMID:9693004; IEA; 1 more

GO term: proline:sodium symporter activity
Enables the transfer of a solute or solutes from one side of a membrane to the other according to the reaction: proline(out) + Na+(out) = proline(in) + Na+(in).
Identifier: GO:0005298
Synonyms: sodium/proline symporter activity
Parent terms: is a amino acid:sodium symporter activity; is a organic acid:sodium symporter activity; is a carboxylic acid transmembrane transporter activity
